Organism: Homo sapiens
Source: Human Phenotype Ontology gene annotations

Genes with this phenotype in their diseases (15):
- CCDC8 (coiled-coil domain containing 8 subunit of 3M complex): 3M syndrome (ORPHA:2616, very frequent)
- CEP120 (centrosomal protein 120): short-rib thoracic dysplasia 13 with or without polydactyly (OMIM:616300, 1/2)
- COL2A1 (collagen type II alpha 1 chain): spondylometaphyseal dysplasia Algerian type (OMIM:184253); Kniest dysplasia (OMIM:156550); Platyspondylic dysplasia, Torrance type (ORPHA:85166, very frequent)
- COMP (cartilage oligomeric matrix protein): Pseudoachondroplasia (ORPHA:750, occasional)
- CUL7 (cullin 7): 3M syndrome (ORPHA:2616, very frequent); 3M syndrome 1 (OMIM:273750, 10/12)
- ERCC6 (ERCC excision repair 6, chromatin remodeling factor): Cockayne syndrome type 2 (OMIM:133540)
- ERCC8 (ERCC excision repair 8, CSA ubiquitin ligase complex subunit): Cockayne syndrome type 1 (OMIM:216400)
- FGFR3 (fibroblast growth factor receptor 3): thanatophoric dysplasia type 1 (OMIM:187600, 1/1)
- NSDHL (NAD(P) dependent 3-beta-hydroxysteroid dehydrogenase NSDHL): CHILD syndrome (OMIM:308050, 12/20)
- OBSL1 (obscurin like cytoskeletal adaptor 1): 3M syndrome (ORPHA:2616, very frequent)
- POC1A (POC1 centriolar protein A): short stature-onychodysplasia-facial dysmorphism-hypotrichosis syndrome (OMIM:614813)
- RSPO2 (R-spondin 2): Humerofemoral Hypoplasia with Radiotibial Ray Deficiency (OMIM:618022, 1/4)
- SMARCAL1 (SNF2 related chromatin remodeling annealing helicase 1): Schimke immuno-osseous dysplasia (ORPHA:1830, frequent)
- WNT3 (Wnt family member 3): tetraamelia syndrome 1 (OMIM:273395, 2/3)
- WNT7A (Wnt family member 7A): Fuhrmann syndrome (OMIM:228930, frequent)

Phenotype: Hypoplastic pelvis
Underdevelopment of the bony pelvis.
Identifier: HP:0008839
Synonyms: Hypoplastic pelvic bones; Small pelvis
Parent terms: is a Aplasia/Hypoplasia involving the pelvis
